Organism: Rattus norvegicus
Source: Rat Genome Database disease ontology annotations
Evidence codes: IEP expression pattern; ISO sequence orthology

Genes annotated directly (139):
- Cacna1d (calcium voltage-gated channel subunit alpha1 D): ISO from ClinVar PMID:25741868
- Itpr1 (inositol 1,4,5-trisphosphate receptor, type 1): ISO from ClinVar PMID:10664581
- Nhej1 (nonhomologous end-joining factor 1): ISO from ClinVar PMID:28492532
- Atp1a3 (ATPase Na+/K+ transporting subunit alpha 3): ISO from ClinVar PMID:15260953
- F2 (coagulation factor II, thrombin): ISO from ClinVar PMID:20301327
- Gck (glucokinase): ISO from ClinVar PMID:19884385
- Grin2b (glutamate ionotropic receptor NMDA type subunit 2B): ISO from ClinVar PMID:25741868
- Lrp5 (LDL receptor related protein 5): ISO from ClinVar PMID:25741868
- Tubb4a (tubulin, beta 4A class IVa): ISO from ClinVar PMID:24526230
- Map2k2 (mitogen activated protein kinase kinase 2): ISO from ClinVar PMID:17366577
- Gfm2 (GTP dependent ribosome recycling factor mitochondrial 2): ISO from ClinVar PMID:28492532
- Braf (B-Raf proto-oncogene, serine/threonine kinase): ISO from ClinVar PMID:16439621
- Alox5ap (arachidonate 5-lipoxygenase activating protein): ISO PMID:18977990
- Slc12a2 (solute carrier family 12 member 2): ISO from ClinVar PMID:25741868
- Arhgap31 (Rho GTPase activating protein 31): ISO from ClinVar PMID:25741868
- Cacna1a (calcium voltage-gated channel subunit alpha1 A): ISO from ClinVar PMID:25741868
- Lrsam1 (leucine rich repeat and sterile alpha motif containing 1): ISO from ClinVar PMID:25741868
- Kmt2a (lysine methyltransferase 2A): ISO from ClinVar PMID:28492532
- Atp7b (ATPase copper transporting beta): ISO from ClinVar PMID:18373411
- Msl3 (MSL complex subunit 3): ISO from ClinVar PMID:25741868
- Ap5z1 (adaptor related protein complex 5 subunit zeta 1): ISO from ClinVar PMID:25741868
- Lrrc56 (leucine rich repeat containing 56): ISO from ClinVar PMID:28492532
- Hexb (hexosaminidase subunit beta): ISO from ClinVar PMID:28492532
- Dock7 (dedicator of cytokinesis 7): ISO from ClinVar PMID:25741868
- Clcn2 (chloride voltage-gated channel 2): ISO from ClinVar PMID:19191339
- Tnxb (tenascin XB): ISO from ClinVar PMID:25741868
- Mipep (mitochondrial intermediate peptidase): ISO from ClinVar PMID:25741868
- L1cam (L1 cell adhesion molecule): ISO from ClinVar PMID:10797421
- Pgap3 (post-GPI attachment to proteins phospholipase 3): ISO from ClinVar PMID:24439110
- Ddx3x (DEAD-box helicase 3, X-linked): ISO from ClinVar PMID:25741868
- Stra6 (signaling receptor and transporter of retinol STRA6): ISO from ClinVar PMID:19839040
- Dync1h1 (dynein cytoplasmic 1 heavy chain 1): ISO from ClinVar PMID:23603762
- Ehmt1 (euchromatic histone lysine methyltransferase 1): ISO from ClinVar PMID:25741868
- Polg (DNA polymerase gamma, catalytic subunit): ISO from ClinVar PMID:15477547
- Brca2 (BRCA2, DNA repair associated): ISO from ClinVar PMID:17576681
- Ankrd11 (ankyrin repeat domain 11): ISO from ClinVar PMID:28449295
- Eef1a2 (eukaryotic translation elongation factor 1 alpha 2): ISO from ClinVar PMID:25741868
- Chrna2 (cholinergic receptor nicotinic alpha 2 subunit): ISO from ClinVar PMID:28492532
- Smarca4 (SWI/SNF related BAF chromatin remodeling complex subunit ATPase 4): ISO from ClinVar PMID:28492532
- Bub1b (BUB1 mitotic checkpoint serine/threonine kinase B): ISO from ClinVar PMID:25741868
- Foxp1 (forkhead box P1): ISO from ClinVar PMID:25741868
- Proc (protein C, inactivator of coagulation factors Va and VIIIa): ISO from ClinVar PMID:24796542
- Umod (uromodulin): ISO from ClinVar PMID:25741868
- Fasn (fatty acid synthase): ISO from ClinVar PMID:25741868
- Vps13a (vacuolar protein sorting 13 homolog A): ISO from ClinVar PMID:25741868
- Ptpn11 (protein tyrosine phosphatase, non-receptor type 11): ISO from ClinVar PMID:11704759
- Nectin2 (nectin cell adhesion molecule 2): ISO from ClinVar PMID:25741868
- Piezo2 (piezo-type mechanosensitive ion channel component 2): ISO from ClinVar PMID:25741868
- Pomc (proopiomelanocortin): ISO from CTD PMID:8980841
- Tuba1a (tubulin, alpha 1A): ISO from ClinVar PMID:24860126
- Scn4a (sodium voltage-gated channel alpha subunit 4): ISO from ClinVar PMID:1310898
- Scnn1b (sodium channel epithelial 1 subunit beta): ISO from ClinVar PMID:25741868
- Ddc (dopa decarboxylase): ISO from ClinVar PMID:25001633
- Scn5a (sodium voltage-gated channel alpha subunit 5): ISO from ClinVar PMID:24631775
- Tubb2b (tubulin, beta 2B class IIb): ISO from ClinVar PMID:18414213
- Chrnb2 (cholinergic receptor nicotinic beta 2 subunit): ISO from ClinVar PMID:26467025
- Adcy5 (adenylate cyclase 5): ISO from ClinVar PMID:11310626
- Scn2a (sodium voltage-gated channel alpha subunit 2): ISO from ClinVar PMID:12620097
- Brca1 (BRCA1, DNA repair associated): ISO from ClinVar PMID:11802209
- Ret (ret proto-oncogene): ISO from ClinVar PMID:24336963
- Ryr3 (ryanodine receptor 3): ISO from ClinVar PMID:28492532
- Als2 (alsin Rho guanine nucleotide exchange factor ALS2): ISO from ClinVar PMID:11586298
- Csnk2a1 (casein kinase 2 alpha 1): ISO from ClinVar PMID:11574463
- Acads (acyl-CoA dehydrogenase short chain): ISO from ClinVar PMID:19800078
- Brat1 (BRCA1-associated ATM activator 1): ISO from ClinVar PMID:22279524
- Syt2 (synaptotagmin 2): ISO from ClinVar PMID:25192047
- Sbds (Sbds, ribosome maturation factor): ISO from ClinVar PMID:12496757
- Chd5 (chromodomain helicase DNA binding protein 5): ISO from ClinVar PMID:25741868
- Gldc (glycine decarboxylase): ISO from ClinVar PMID:16601880
- Acta2 (actin alpha 2, smooth muscle): ISO from ClinVar PMID:25741868
- Ctnnb1 (catenin beta 1): ISO from ClinVar PMID:24668549
- Cc2d1a (coiled-coil and C2 domain containing 1A): ISO from ClinVar PMID:32581362
- Camsap1 (calmodulin regulated spectrin-associated protein 1): ISO from ClinVar PMID:25741868
- Arsa (arylsulfatase A): ISO from ClinVar PMID:25741868
- mt-Atp6 (ATP synthase 6, mitochondrial): ISO from ClinVar PMID:27450679
- Actb (actin, beta): ISO from ClinVar PMID:25741868
- Spast (spastin): ISO from ClinVar PMID:25741868
- Snapc4 (small nuclear RNA activating complex, polypeptide 4): ISO from ClinVar PMID:36965478
- Klhl3 (kelch-like family member 3): ISO from ClinVar PMID:25741868
- Col4a1 (collagen type IV alpha 1 chain): ISO from ClinVar PMID:17078022
- Stxbp1 (syntaxin binding protein 1): ISO from ClinVar PMID:19557857
- Col11a1 (collagen type XI alpha 1 chain): ISO from ClinVar PMID:28492532
- Sacs (sacsin molecular chaperone): ISO from ClinVar PMID:25741868
- F8 (coagulation factor VIII): ISO from ClinVar PMID:25741868
- Kcnq3 (potassium voltage-gated channel subfamily Q member 3): ISO from ClinVar PMID:28492532
- Lmbrd2 (LMBR1 domain containing 2): ISO from ClinVar PMID:25741868
- Sos1 (SOS Ras/Rac guanine nucleotide exchange factor 1): ISO from ClinVar PMID:25741868
- Ifih1 (interferon induced with helicase C domain 1): ISO from ClinVar PMID:24686847
- Rhob (ras homolog family member B): ISO from ClinVar PMID:25741868
- Col4a2 (collagen type IV alpha 2 chain): ISO from ClinVar PMID:25741868
- Jmjd1c (jumonji domain containing 1C): ISO from ClinVar PMID:28492532
- Ireb2 (iron responsive element binding protein 2): ISO from ClinVar PMID:25741868
- Dock8 (dedicator of cytokinesis 8): ISO from ClinVar PMID:25741868
- Dlat (dihydrolipoamide S-acetyltransferase): ISO from ClinVar PMID:28492532
- Kcnq1 (potassium voltage-gated channel subfamily Q member 1): ISO from ClinVar PMID:19716085
- Dsp (desmoplakin): ISO from ClinVar PMID:25741868
- Aif1 (allograft inflammatory factor 1): IEP PMID:19010395
- Htt (huntingtin): ISO from ClinVar PMID:25741868
- Kras (KRAS proto-oncogene, GTPase): ISO from ClinVar PMID:20147967
- Atp8a2 (ATPase phospholipid transporting 8A2): ISO from ClinVar PMID:25741868
- Camk2b (calcium/calmodulin-dependent protein kinase II beta): ISO from ClinVar PMID:28492532
- Gba1 (glucosylceramidase beta 1): ISO from ClinVar PMID:10079102
- Zfp335 (zinc finger protein 335): ISO from ClinVar PMID:25741868
- Syne2 (spectrin repeat containing nuclear envelope protein 2): ISO from ClinVar PMID:25741868
- Mypn (myopalladin): ISO from ClinVar PMID:25741868
- Mecr (mitochondrial trans-2-enoyl-CoA reductase): ISO from ClinVar PMID:17576681
- Cltc (clathrin heavy chain): ISO from ClinVar PMID:25741868
- Ugp2 (UDP-glucose pyrophosphorylase 2): ISO from ClinVar PMID:25741868
- Pdhx (pyruvate dehydrogenase complex, component X): ISO from ClinVar PMID:28492532
- Snw1 (SNW domain containing 1): ISO from ClinVar PMID:25741868
- Hexa (hexosaminidase subunit alpha): ISO from ClinVar PMID:10083731
- Taf1 (TATA-box binding protein associated factor 1): ISO from ClinVar PMID:25741868
- Pmm2 (phosphomannomutase 2): ISO from ClinVar PMID:10386614
- Mfn2 (mitofusin 2): ISO from ClinVar PMID:25741868
- Emc1 (ER membrane protein complex subunit 1): ISO from ClinVar PMID:25741868
- Ndufa10 (NADH:ubiquinone oxidoreductase subunit A10): ISO from ClinVar PMID:25741868
- Slc16a2 (solute carrier family 16 member 2): ISO from ClinVar PMID:25741868
- Tubb5 (tubulin, beta 5 class I): ISO from ClinVar PMID:25741868
- Pak1 (p21 (RAC1) activated kinase 1): ISO from ClinVar PMID:25741868
- Pank2 (pantothenate kinase 2): ISO from ClinVar PMID:11479594
- Rnaseh2b (ribonuclease H2, subunit B): ISO from ClinVar PMID:16845400
- Snap25 (synaptosome associated protein 25): ISO from ClinVar PMID:25741868
- Loxhd1 (lipoxygenase homology PLAT domains 1): ISO from ClinVar PMID:24033266
- Lama2 (laminin subunit alpha 2): ISO from ClinVar PMID:25741868
- Tlk2 (tousled-like kinase 2): ISO from ClinVar PMID:28492532
- Asxl3 (ASXL transcriptional regulator 3): ISO from ClinVar PMID:25741868
- Glul (glutamate-ammonia ligase): ISO from ClinVar PMID:25741868
- Kif1a (kinesin family member 1A): ISO from ClinVar PMID:25741868
- Tango2 (transport and golgi organization 2 homolog): ISO from ClinVar PMID:25741868
- Kcnq2 (potassium voltage-gated channel subfamily Q member 2): ISO from ClinVar PMID:17576681
- Clcn1 (chloride voltage-gated channel 1): ISO from ClinVar PMID:10430417
- Ngly1 (N-glycanase 1): ISO from ClinVar PMID:16199547
- Gnao1 (G protein subunit alpha o1): ISO from ClinVar PMID:25741868
- Zbtb18 (zinc finger and BTB domain containing 18): ISO from ClinVar PMID:25741868
- Kidins220 (kinase D-interacting substrate 220): ISO from ClinVar PMID:25741868
- Slc6a1 (solute carrier family 6 member 1): ISO from ClinVar PMID:25741868
- Cep290 (centrosomal protein 290): ISO from ClinVar PMID:25741868
- Myo15a (myosin XVA): ISO from ClinVar PMID:17546645
- Sptan1 (spectrin, alpha, non-erythrocytic 1): ISO from ClinVar PMID:25741868

Genes annotated directly: ISO from ClinVar (47):
- Fgfr1 (Fibroblast growth factor receptor 1)
- Pc (pyruvate carboxylase)
- Dnah14 (dynein axonemal heavy chain 14)
- Kiaa1210 (KIAA1210 homolog)
- Csde1 (cold shock domain containing E1)
- Adar (adenosine deaminase, RNA-specific)
- Ndufa12 (NADH:ubiquinone oxidoreductase subunit A12)
- Chd8 (chromodomain helicase DNA binding protein 8)
- Ints1 (integrator complex subunit 1)
- Bdp1 (BDP1 general transcription factor IIIB subunit)
- Kdm5b (lysine demethylase 5B)
- Stt3a (STT3 oligosaccharyltransferase complex catalytic subunit A)
- Zfp292 (zinc finger protein 292)
- mt-Nd4 (NADH dehydrogenase 4, mitochondrial)
- Kif16b (kinesin family member 16B)
- Clcn4 (Cl-/H+ antiporter 4)
- Hnrnpu (heterogeneous nuclear ribonucleoprotein U)
- Erf (Ets2 repressor factor)
- Cog4 (component of oligomeric golgi complex 4)
- Nsd1 (nuclear receptor binding SET domain protein 1)
- Pik3ca (phosphatidylinositol-4,5-bisphosphate 3-kinase, catalytic subunit alpha)
- Deaf1 (DEAF1 transcription factor)
- Capn10 (calpain 10)
- Kmt2e (lysine methyltransferase 2E)
- Samhd1 (SAM and HD domain containing deoxynucleoside triphosphate triphosphohydrolase 1)
- Scyl1 (SCY1 like pseudokinase 1)
- Scaf1 (SR-related CTD-associated factor 1)
- Reep2 (receptor accessory protein 2)
- Aspm (assembly factor for spindle microtubules)
- Ank2 (ankyrin 2)
- mt-Cytb (cytochrome b, mitochondrial)
- Myt1l (myelin transcription factor 1-like)
- Cask (calcium/calmodulin dependent serine protein kinase)
- Son (SON DNA and RNA binding protein)
- Diaph1 (diaphanous-related formin 1)
- Cachd1 (cache domain containing 1)
- Hcfc1 (host cell factor C1)
- Grin2d (glutamate ionotropic receptor NMDA type subunit 2D)
- Stag1 (STAG1 cohesin complex component)
- Ash1l (ASH1 like histone lysine methyltransferase)
- Atp2b1 (ATPase plasma membrane Ca2+ transporting 1)
- Tcf4 (transcription factor 4)
- Matr3 (matrin 3)
- Pqbp1 (polyglutamine binding protein 1)
- Gab1 (GRB2-associated binding protein 1)
- Gdi1 (GDP dissociation inhibitor 1)
- Syt12 (synaptotagmin 12)

Further genes annotated to more specific terms (39):
- Add3 (adducin 3)
- Ap4b1 (adaptor related protein complex 4 subunit beta 1)
- Ap4e1 (adaptor related protein complex 4 subunit epsilon 1)
- Ap4m1 (adaptor related protein complex 4 subunit mu 1)
- Ap4s1 (adaptor related protein complex 4 subunit sigma 1)
- Cbx8 (chromobox 8)
- Cftr (CF transmembrane conductance regulator)
- Cln8 (CLN8, transmembrane ER and ERGIC protein)
- Cyp2u1 (cytochrome P450, family 2, subfamily u, polypeptide 1)
- Des (desmin)
- Dok7 (docking protein 7)
- Eif2b3 (eukaryotic translation initiation factor 2B subunit gamma)
- Fbxo31 (F-box protein 31)
- Gad1 (glutamate decarboxylase 1)
- Gja1 (gap junction protein, alpha 1)
- Hecw2 (HECT, C2 and WW domain containing E3 ubiquitin protein ligase 2)
- Hpdl (4-hydroxyphenylpyruvate dioxygenase-like)
- Isca2 (iron-sulfur cluster assembly 2)
- Kank1 (KN motif and ankyrin repeat domains 1)
- Kcnj10 (potassium inwardly-rectifying channel, subfamily J, member 10)
- Kcnv2 (potassium voltage-gated channel modifier subfamily V member 2)
- Kmt2b (lysine methyltransferase 2B)
- Kpna4 (karyopherin subunit alpha 4)
- Lsm7 (LSM7 homolog, U6 small nuclear RNA and mRNA degradation associated)
- Mecp2 (methyl CpG binding protein 2)
- Pigt (phosphatidylinositol glycan anchor biosynthesis, class T)
- Polr3b (RNA polymerase III subunit B)
- Sec31a (SEC31 homolog A, COPII component)
- Slc1a4 (solute carrier family 1 member 4)
- Slc2a1 (solute carrier family 2 member 1)
- Stx1b (syntaxin 1B)
- Tbk1 (TANK-binding kinase 1)
- Ubr5 (ubiquitin protein ligase E3 component n-recognin 5)
- Umps (uridine monophosphate synthetase)
- Upf3b (UPF3B, regulator of nonsense mediated mRNA decay)
- Washc5 (WASH complex subunit 5)
- Wdr45b (WD repeat domain 45B)
- Zdhhc15 (zDHHC palmitoyltransferase 15)
- Zfx (zinc finger protein X-linked)

Disease: cerebral palsy
A brain disease that is caused by damage to the motor control centers of the developing brain during pregnancy, during childbirth or after birth, which affects muscle movement and balance.
Identifier: DOID:1969
Synonyms: congenital cerebral palsy; CP; infantile cerebral palsy
Parent terms: is a Chronic Brain Damage
Child terms with annotated genes: spastic cerebral palsy (59); Renpenning syndrome (1)
